Organism: Homo sapiens
Source: ChEA3 tissue library, muscle
Content: genes co-expressed with the factor in samples of this tissue

Co-expressed genes (300):
IFI27, HLA-F, IDO1, TNFSF10, PARP9, IRF7, SLC15A3, CXCL11, RTP4, TREX1, OAS2, PARP12, CMPK2, IFIT1, IFIH1, RIGI, IFIT3, TDRD7, HERC6, IFIT2, OAS1, PLAAT2, GMPR, CXCL10, OAS3,
PARP10, TAP1, RP11-343C2.11, MX1, SGF29, DDO, RTN2, HERC5, FHL3, IFI35, TAP2, RNF31, IFI44L, DHX58, RAD23A, ISG15, APOL3, SAMD9, BST2, SLC25A28, TRIM69, RNF220, OASL, DNTTIP1, KEAP1,
PARP14, GBP1, LYSMD2, PSMB9, TRIP10, MRM3, TRIM21, HEXIM2, RP11-383F6.1, OPTN, FBXO6, DTX3L, ALKBH3, RNF123, DNAJA3, USP18, PSMB10, DDX60, CFAP46, PARD6A, TRMT1L, CACNG6, IPO13, GAMT, CCDC47,
FHOD1, STK25, C19orf47, AIM2, MSL3, TMEM143, RSAD2, MON1A, COX7A1, SIX1, SQOR, EPSTI1, IFITM1, PDK2, SAMD9L, ZNF76, WDTC1, BCL7B, ARAF, MTRR, FXR2, SHISA4, LRRC20, CD79B, MRPS15,
PATL1, ECSIT, IFI44, SLN, SCN1B, BLVRB, ASB12, DBNDD2, BECN1, IFNB1, ETV7, TOM1, HAGH, NKAIN1, MAF1, TACO1, FUZ, ACADS, TRPT1, MAP3K10, IMPA2, PSTPIP2, PNPT1, IFI6, MAPKAPK3,
CMTR1, IL4I1, LMO1, ADSS1, SHARPIN, TNNI2, NT5C3A, SAMM50, IFRD2, TFEB, RPUSD4, ACADVL, ST3GAL3, CBX7, CRAT, NLRX1, DUSP26, VAMP8, BCKDHA, UQCRC1, TMEM11, FOXO4, TCEA3, GID4, TECR,
FXYD1, HDAC11, UBA7, DMTN, NMNAT3, ANKRD35, CHRAC1, DNASE1L1, MYH14, DUSP13B, DEXI, CHRNA10, TAPBPL, MTMR14, CAMK2B, PHYH, ILRUN, ATP5MF-PTCD1, PGPEP1L, PPP1R3F, MRPL16, RPP25L, TNFRSF6B, TMEM38A, FAM50B,
EIF2B3, DHRS7C, CACNG1, ARHGEF10L, HECTD3, TUT1, GBP2, DYRK1B, ZNF524, ZNFX1, OR7E47P, CTDNEP1, POLL, KCNS3, DHRS11, CCDC22, UPK3A, KLHL38, TMOD4, NAPA, MAP7D1, COQ2, MAOB, COX6A2, PDE4A,
DVL1, BTBD6, SNX20, UBL4A, DUSP29, PACSIN3, FBP2, MAPK12, RAF1, HLA-DRB1, CALCOCO2, SLC25A42, STBD1, ZNF784, ESRRA, GOT2, FAM89B, HLA-E, TWF2, HCFC1R1, DGLUCY, TNIP1, PPM1J, CAMTA2, TMEM52,
UBAC1, CNKSR1, MYOZ1, DHPS, FASTK, PEX5, PRPH2, CUTC, PLPP7, AKT2, KCNJ12, SH2B2, ASB16, MYOZ3, DCAF6, NEURL1, HEXD, FAM220A, UBE2D4, FAM78B, WDR62, TMEM233, SP110, CLYBL, PPP1R1A,
SRRD, TLR3, NAA80, PDCD2L, TAL2, UBAP1, MRPL38, CCDC69, S100A1, PEBP4, CDK5RAP1, HOXC9, FLII, SUCLG2, TNNC2, ZBTB47, SNHG28, PRKN, SLC37A4, CBLL1, RORC, GBP5, C3orf18, MACROD1, KIF1C,
SLC25A11, ECH1, LRRC14B, SETD3, LSMEM1, PLCD3, ENO3, MED24, KBTBD13, ASB10, NPEPL1, MAP2K3, PGAM2, EEPD1, UBL7, COX4I2, ARL14EPL, SYPL2, KCNA7, PLAAT1, MAT2B, TDRKH, TMEM150A, TRAP1, ART1

Transcription factor: BATF2 (basic leucine zipper ATF-like transcription factor 2)
